Organism: Mus musculus
Source: Mouse Genome Informatics, Mammalian Phenotype annotations of single-gene genotypes

Genes whose perturbation gives this phenotype (2):
- Traf4 (TNF receptor associated factor 4): Traf4<tm1Lind>/Traf4<tm1Lind> PMID:10934170; Traf4<tm2Lind>/Traf4<tm2Lind> PMID:10934170
- Dsg3 (desmoglein 3): Dsg3<sqk>/Dsg3<sqk> PMID:25542773

Phenotype: stridor
a high-pitched breath sound resulting from turbulent air flow in the larynx or lower in the bronchial tree; it should not to be confused with stertor which is a noise originating in the pharynx; stridor is a physical sign which is caused by a narrowed or obstructed airway; it can be inspiratory, expiratory or biphasic, although it is usually heard during inspiration
Identifier: MP:0013752
Parent terms: is a abnormal respiratory sounds
